# OSR2 (odd-skipped related transciption factor 2)

Organism: Homo sapiens
Source: ChEA3 tissue library, hematopoietic
Content: genes co-expressed with the factor in samples of this tissue

Co-expressed genes (300):
C11orf86, OR8J2, LMNA, RP11-463M16.5, LGALS3, OR52A1, TRBV20OR9-2, GRINA, TMEM63B, KRT79, UBAP1, HBBP1, RRAD, ADM, FASTK, BSG, KLF4, BCL2L1, SERPINH1P1, S100A10, OTUD1, TUBB8P1, CNPPD1, MEGF8, SLC25A23,
GABARAPL1, OR10V1, OSTF1P1, CTD-2351A8.1, HMGB1P19, NFU1P2, SLC9C1, CTD-2183H9.3, RP11-18O15.1, RP11-111G20.3, BBC3, STX11, CDKN2C, ARHGEF10L, OR51I2, CDKN1A, CDC34, NATD1, FAM20C, XG, ABI3BP, C10orf90, AC009310.1, UBXN6, ATF3,
CLUHP6, STAC3, YWHAQP9, CCDC71L, MAFB, R3HDM4, PLEKHN1, PCDHGC5, TUBA3D, CTSB, SRXN1, ZNF971P, RP11-335M9.1, EMD, MMP16, CITED2, SESN2, PLAU, TAS1R3, SLC1A5, ITGA7, RAD23BP1, PRELID3BP11, SIAH2, GUK1,
AP1S1, FTH1, HTR7, OMP, YPEL4, SLC3A2, RAB3IL1, CTSZ, SLC47A1P1, BCL6, METRNL, ATP6V0C, OR6K4P, RNH1, RIOK3, FOSB, TMCC2, ASS1, LRRC66, RPS24P12, SCYL1, JAZF1, HCN2, ANXA5, MXI1,
PI4K2A, PPP1R15A, GARIN1A, MID1IP1, NDUFA5P8, IFIT1B, CR1L, FZR1, LRP10, DNAJB2, ZFP36, DNAJB1, CD248, GPR183, PIM1, RPS6KA2, WBP1LP2, ANXA2, RGCC, PLPPR2, ARL4A, PSAT1, SLC6A9, PGAM1, FRAT1,
SPRR2E, TBX18, TNXB, RP11-274B18.3, CST3, DMTN, SDF4, OPLAH, CHST2, UFSP1, SLC7A5, GAA, HMX3, TNS1, PPP3R1, SLC36A1, SGK1, RAP1GAP, CTC-756D1.1, SNAPC2, TSKS, OR5B21, LGALS1, ALX3, PPDPF,
SLC30A1, RP11-398A8.1, MAP2K3, SLC6A8, SCARA3, ITIH4, MRC2, ALAS2, ZNF653, SLC2A1, SLITRK2, LTBP2, PHLDA1, KRTAP19-9P, TYMP, SNN, PHOSPHO1, BPGM, GJD3, VCAN, UBC, COL3A1, TREM1, OR4A45P, CHAC1,
GLIS2, EMP3, ADORA1, FURIN, INO80B-WBP1, HSPA1B, SQSTM1, CCN4, CDC42EP1, HIRA, AHR, GDF15, RAB5C, RP11-5A19.5, CXCL6, OAZ1, FBXO30, TBX15, ESRRA, RP11-697E2.7, MYOF, PNP, AC007192.4, RP13-644M16.3, UBE2H,
SIRPA, CHMP4B, UNC93B1, LRP1, KLHDC8A, DUSP21, AP2A1, PLXNA1, WNT5B, NBL1, HMOX1, TNFAIP3, BNIP3L, AKT1S1, CAV1, NFIX, TIMP1, ADAM20P3, FKBP8, IQSEC2, OR51AB1P, ADGRA2, CBARP, SLC25A39, KIFC2,
CFAP184, GSK3A, RPL15P4, HEXB, G6PD, GNB2, UBA52, MAF1, TDH, HEPACAM2, SLC38A5, SNPH, RP11-201K10.3, RAD23A, TBC1D22B, TMEM54, SHISA7, ZCCHC24, MRGPRF, SHISA4, HNRNPRP2, KLF6, BARX1, GMPR, ADIPOR1,
PPP1R15B, ZNF777, IL13RA1, DCAF12, SH2B2, ARPC3, CSPG4, CAPN2, BAG6, CTDNEP1, FOXO4, LGALS2, EPB42, UBALD1, COL1A2, GZF1, AC011999.1, PGAP6, TRIB1, NUCB1, TMEM171, UBA52P5, SPATA2L, QSOX1, CLPTM1,
CLCN7, RP11-14I17.1, PCBP1, RP11-228G3.1, NXPH4, HSPA5, SLC22A23, PRKACA, ALDH1L2, H3-4, TSPAN4, NUDT4B, NUDT4P2, TMED9, ZBTB47, ABCG2, GADD45B, PRELID1, FCGR1BP, IL1RN, FDXR, EIF1, ZIC2, HCAR3, HSF1
